CCNI
Homo sapiens, miEAA, NPInter precursor

microRNAs (3):
hsa-mir-148a hsa-mir-32 hsa-mir-320a
